SIX6 (SIX homeobox 6)
Homo sapiens, DoRothEA, low-confidence levels D and E

Confidence scale: A (highest, curated) to E (lowest, predicted from motifs or co-expression)

Confidence E, positive mode of regulation (343):
ABCC12, ABCG8, ACTL6B, ACTL9, ACTRT2, ADAD1, ADAM2, ADAM29, ADAM30, ADAMTS19, ADRB3, AFM, AGXT2, AHSP, ALPI, AMER3, AMY1B, ANKRD30A, ANKRD34C, APCS, APOA4, APOF, AQP12B, ARHGAP36, ASCL1,
ATOH1, AVP, AWAT2, BANF2, BARHL1, BARHL2, BNIP5, BPIFA1, BPIFA3, BPIFC, C10orf90, C14orf39, C16orf78, C16orf82, C1orf94, C1QL2, C3orf22, C5orf47, CABS1, CACNG2, CACNG3, CACNG6, CAPZA3, CASR, CBLIF,
CBY2, CCDC185, CCDC27, CCDC33, CCDC42, CCDC70, CCER1, CDSN, CETN1, CFHR5, CGA, CHCT1, CHIA, CHRNA2, CIBAR2, CIMIP1, CIMIP4, CLC, CLEC2A, CLPSL1, CLRN3, CNGA3, CNPY1, COL6A5, CPA5,
CPN1, CRH, CSN1S1, CSN3, CST9L, CTXN3, CYLC1, CYLC2, CYP11B2, DACH2, DAZL, DDI1, DEFA1B, DEFA3, DEFA4, DEFA5, DEFA6, DEFB119, DEFB123, DGKK, DLK1, DLL3, DMRT1, DMRT3, DMRTB1,
DMRTC2, DNAJB8, DRC7, DUSP9, EGR4, EN1, F9, FAM181A, FAM216B, FAM25A, FDCSP, FETUB, FEZF2, FMR1NB, FOXL2, FSCB, FSHB, GABRA3, GAPDHS, GARIN3, GARIN5B, GARIN6, GCG, GGTLC1, GH2,
GHRHR, GK2, GNG13, GOLGA6L2, GPR6, GSTA3, GTSF1L, GUCA1A, HAND1, HAO1, HBM, HBQ1, HCRT, HDGFL1, HOXA13, HOXB13, HOXC11, HOXC13, HOXD13, HTR2C, HTR5A, IGFL1, IL36G, INS, INSM1,
IQCF1, IQCF3, IRGC, IRX1, KIF2B, KLF1, KRT32, KRT33A, KRT33B, KRT34, KRT35, KRT38, KRT73, KRT74, KRT75, KRT82, KRTAP1-1, KRTAP1-3, KRTAP1-5, KRTAP3-1, KRTAP3-2, KRTAP3-3, KRTAP4-12, KRTAP4-6, KRTAP4-7,
KRTAP4-8, KRTAP4-9, KRTAP8-1, KRTAP9-3, KRTAP9-4, LCE1A, LCE1B, LCE1D, LCE1E, LCE1F, LCE2A, LCE2D, LCE3D, LCE5A, LCE6A, LCN8, LHX3, LIPF, LRFN2, LRRC10, LRRC14B, LRTM2, LYPD4, MARCHF11, MARCHF4,
MBL2, MMD2, MROH2B, MS4A12, MS4A15, MS4A3, MT4, MUC17, MYOD1, MYOG, NELL1, NEUROD6, NGB, NHLH2, NKX2-2, NKX2-3, NR0B1, NXPH1, OLFM3, OTOP3, OTOS, OTX2, PAPOLB, PAQR9, PAX2,
PAX3, PDCL2, PDHA2, PGK2, PGLYRP2, PGLYRP3, PGLYRP4, PIRT, PLCZ1, PLPPR5, PMCH, POU3F4, PPP1R17, PPP1R2C, PRL, PRODH2, PRR30, PRR35, PRR9, PTH, PTPRN, RBMXL2, RIIAD1, RIPPLY2, RIT2,
RNF113B, RNF151, RNF17, RPL10L, RPTN, RSPH6A, SAA2-SAA4, SALL3, SBK2, SEMG1, SEMG2, SERPINA11, SERPINA4, SERPINA7, SERPINB11, SERPINB12, SERPINB4, SERTM2, SHD, SI, SIM1, SIX3, SLC10A2, SLC13A2, SLC17A6,
SLC22A6, SLC25A31, SLC2A2, SLC32A1, SLC6A19, SLCO1B1, SLCO6A1, SMR3B, SOHLH1, SPACA1, SPACA3, SPACA7, SPATA16, SPATA19, SPATA3, SPATA31D1, SPEM1, SPEM2, SPINK4, SPMAP2, SPMIP9, SPPL2C, SPRR2B, SPRR4, SPZ1,
STATH, SYNGR4, TBATA, TBC1D21, TCL1A, TEX44, TEX55, TKTL2, TLX1, TM4SF4, TM4SF5, TMCO5A, TMEM196, TMEM270, TMEM72, TMIGD1, TMPRSS11A, TMPRSS11F, TPD52L3, TRH, TSBP1, TSHB, UBL4B, UGT1A7, UGT2A3,
UGT2B10, UGT3A1, UGT3A2, UMOD, UNC93A, UNCX, UROC1, VGLL2, VSTM1, VSX1, WDR87, WNT7A, ZBBX, ZIC3, ZIC5, ZNRF4, ZPBP, ZPBP2
